phosphatase binding (GO:0019902)
Caenorhabditis elegans, WormEnrichr library GO Molecular Function 2018

Set type: genes annotated to a Gene Ontology molecular function

Genes (13):
mtm-9, mtm-6, lin-23, lst-4, saps-1, rpm-1, hmp-2, emb-30, bar-1, unc-89, cpna-1, mel-11, pmk-3
